Organism: Homo sapiens
Source: Enrichr library GTEx Tissues V8 2023
Set type: genes expressed above or below average in a tissue or tissue sample
Resource: https://gtexportal.org/home/

Up-regulated or higher (100):
ACAN, ADRA1B, AEBP1, ANO1, ANTXR1, ASPN, BGN, C1QTNF2, C1QTNF8, CD151, CDH13, CNTN4, COL14A1, COL21A1, COL8A1, COL8A2, CPXM2, CRISPLD1, EFEMP1, ELN, EXT1, FAM180A, FBLIM1, FBLN5, FGL2,
FMOD, FOXC1, FRZB, GABRR1, GAS6, GDF7, GLIPR1, HAPLN1, HAPLN3, HAUS7, HMCN1, IGFBP2, IGFBP7, ITGA10, ITGA11, ITGA8, ITGB5, KALRN, KCNK15, KCNK17, LDOC1, LGR6, LIMS3, LIMS4, LOXL1,
LTBP1, LTBP2, LTBP3, MEGF6, MFGE8, MGP, MRAP2, MYH10, MYH9, MYO1D, NAV1, NAV2, NOX4, NPR1, NXPH3, OGN, OMD, PCDH7, PCDHB11, PDGFA, PID1, PKD2, PLD5, PLS3, PMEPA1,
PRDM16, PRDM6, PRKG1, PROS1, PTGIR, PTGIS, PXDC1, SCUBE3, SMOC2, SOD3, ST6GAL2, STAC, STK38L, SUGCT, SULF1, SUSD5, TBXA2R, THBS2, THSD7B, TMEM47, TNFRSF11B, TPH1, VCAN, WWP2, ZNF385D

Gene set: Artery - Aorta Female 50-59
